# neuronal stem cell population maintenance (GO:0097150)

Organism: Mus musculus
Source: miEAA, GO Annotations indirect mature

microRNAs (72):
- mmu-miR-486a-5p
- mmu-miR-20a-5p
- mmu-miR-695
- mmu-miR-200c-3p
- mmu-miR-362-3p
- mmu-miR-145a-5p
- mmu-miR-27a-3p
- mmu-miR-134-5p
- mmu-miR-21a-5p
- mmu-miR-139-5p
- mmu-miR-694
- mmu-miR-181a-5p
- mmu-miR-297a-5p
- mmu-miR-3473a
- mmu-miR-27a-5p
- mmu-miR-410-3p
- mmu-miR-29b-3p
- mmu-miR-24-3p
- mmu-miR-466m-3p
- mmu-miR-138-5p
- mmu-miR-374b-5p
- mmu-miR-344e-3p
- mmu-miR-10b-5p
- mmu-miR-709
- mmu-miR-17-5p
- mmu-miR-185-5p
- mmu-miR-1955-3p
- mmu-miR-19b-3p
- mmu-miR-466f-3p
- mmu-miR-466l-3p
- mmu-miR-3067-5p
- mmu-miR-1929-5p
- mmu-miR-124-5p
- mmu-miR-203-3p
- mmu-miR-9-5p
- mmu-miR-26a-5p
- mmu-miR-1958
- mmu-miR-219a-5p
- mmu-miR-1a-3p
- mmu-miR-223-3p
- mmu-miR-124-3p
- mmu-miR-34a-3p
- mmu-miR-1943-5p
- mmu-miR-882
- mmu-miR-182-5p
- mmu-miR-3572-3p
- mmu-miR-466i-3p
- mmu-miR-181c-3p
- mmu-miR-132-3p
- mmu-miR-667-3p
- mmu-miR-369-3p
- mmu-miR-34a-5p
- mmu-miR-146a-5p
- mmu-miR-741-3p
- mmu-miR-344d-3p
- mmu-miR-342-3p
- mmu-miR-669c-3p
- mmu-miR-23b-3p
- mmu-miR-7b-5p
- mmu-miR-669f-3p
- mmu-miR-212-3p
- mmu-miR-324-3p
- mmu-miR-143-3p
- mmu-miR-329-3p
- mmu-miR-301b-3p
- mmu-miR-10a-5p
- mmu-miR-466o-3p
- mmu-miR-467f
- mmu-miR-1264-3p
- mmu-miR-377-3p
- mmu-miR-669b-5p
- mmu-miR-466q
